circulatory system development
Homo sapiens, Gene Ontology annotations

The process whose specific outcome is the progression of the circulatory system over time, from its formation to the mature structure. The circulatory system is the organ system that passes nutrients (such as amino acids and electrolytes), gases, hormones, blood cells, etc. to and from cells in the body to help fight diseases and help stabilize body temperature and pH to maintain homeostasis.

Identifier: GO:0072359
Parent terms: is a system development; is a animal gross anatomical part developmental process
Child terms with annotated genes: vasculature development (329); heart development (396)
Aspect: biological process
Further genes annotated only to more specific terms: 613
Evidence codes: IBA biological aspect of ancestor; IEA electronic annotation; ISS sequence or structural similarity; TAS traceable author statement

Genes annotated directly (7):
- SLC2A12 (solute carrier family 2 member 12): involved in, IBA
- HEY2 (hes related family bHLH transcription factor with YRPW motif 2): involved in, IBA; IEA
- CRB2 (crumbs cell polarity complex component 2): involved in, ISS (happens during gastrulation); IEA
- HEY1 (hes related family bHLH transcription factor with YRPW motif 1): involved in, IBA; IEA
- HSPG2 (heparan sulfate proteoglycan 2): involved in, TAS PMID:21126803; IEA
- NXN (nucleoredoxin): involved in, ISS; IEA
- SLC2A10 (solute carrier family 2 member 10): involved in, IBA; IEA

Genes annotated directly: involved in, IEA (8):
- ACVR1 (activin A receptor type 1)
- ACVRL1 (activin A receptor like type 1)
- FBN1 (fibrillin 1)
- HEYL (hes related family bHLH transcription factor with YRPW motif like)
- MYH11 (myosin heavy chain 11)
- MYH9 (myosin heavy chain 9)
- SLIT2 (slit guidance ligand 2)
- WT1 (WT1 transcription factor)
